Organism: Homo sapiens
Source: Enrichr library Rare Diseases AutoRIF Gene Lists
Set type: genes associated with a disease
Resource: https://amp.pharm.mssm.edu/geneshot/

Genes (114):
ACTA2, ADM, AFP, AGA, AIDA, ALK, ANG, ANO1, ARC, ATM, ATRX, AURKA, BAD, BAX, BCL2, BCR, BID, BLM, BRAF, C2, CASP3, CCS, CD163, CD1A, CD34,
CD4, CD44, CD68, CD99, CDH1, CDK4, CDKN1A, CDKN2A, CEACAM5, CSK, CTNNB1, CYP19A1, DCC, DDIT3, EFS, EGF, EGFR, ERBB2, EWSR1, FGF2, FH, FLI1, FUS, GAN, GEM,
GFAP, HGF, HMGA2, HP, IDE, IGF1R, IGF2, IMP3, ITCH, JAZF1, KIT, LOX, MAL, MARCO, MDM2, MED12, MIB1, MKI67, MOS, MSC, MSH2, MTOR, MVD, MYC, MYOD1,
NF1, NGF, NODAL, OSCAR, PCNA, PDGFB, PDGFRA, PDGFRB, PGP, PIP, POLE, POR, PTEN, PTER, PTS, RB1, REN, SACS, SDHB, SMARCB1, SP1, SRC, SRI, STRAP, STS,
SUZ12, TERT, THBS1, TLE5, TNF, TOP2A, TP53, TP63, TPM3, TSC2, TTPA, TYR, WT1, YWHAE

Gene list: Leiomyosarcoma
